Organism: Homo sapiens
Source: miEAA, GO Annotations indirect mature

microRNAs (131):
- hsa-miR-182-5p
- hsa-miR-500b-3p
- hsa-miR-7110-3p
- hsa-miR-515-5p
- hsa-miR-3929
- hsa-miR-10a-5p
- hsa-miR-6882-3p
- hsa-miR-124-3p
- hsa-miR-769-3p
- hsa-miR-106a-3p
- hsa-miR-6817-3p
- hsa-miR-3064-5p
- hsa-miR-374b-5p
- hsa-miR-20b-5p
- hsa-miR-3180-3p
- hsa-miR-6791-5p
- hsa-miR-6734-5p
- hsa-miR-5699-3p
- hsa-miR-8485
- hsa-miR-4418
- hsa-miR-4478
- hsa-miR-93-5p
- hsa-let-7a-5p
- hsa-miR-6895-3p
- hsa-miR-7109-5p
- hsa-miR-17-5p
- hsa-miR-3609
- hsa-miR-624-3p
- hsa-miR-4421
- hsa-miR-200c-3p
- hsa-miR-6835-5p
- hsa-miR-6881-5p
- hsa-miR-520e-3p
- hsa-miR-526b-3p
- hsa-miR-6787-5p
- hsa-miR-6798-3p
- hsa-miR-6864-3p
- hsa-miR-520a-3p
- hsa-miR-129-5p
- hsa-miR-155-5p
- hsa-miR-20a-5p
- hsa-miR-370-5p
- hsa-miR-302a-3p
- hsa-miR-192-5p
- hsa-miR-631
- hsa-miR-6816-5p
- hsa-miR-593-3p
- hsa-miR-519d-5p
- hsa-miR-665
- hsa-miR-3672
- hsa-miR-6885-5p
- hsa-miR-3661
- hsa-miR-6887-5p
- hsa-miR-519e-5p
- hsa-miR-369-3p
- hsa-miR-218-5p
- hsa-miR-760
- hsa-miR-377-3p
- hsa-miR-8055
- hsa-miR-208a-5p
- hsa-miR-6873-3p
- hsa-miR-208b-5p
- hsa-miR-410-3p
- hsa-miR-6887-3p
- hsa-miR-3191-3p
- hsa-miR-509-5p
- hsa-miR-26b-5p
- hsa-miR-140-5p
- hsa-miR-373-3p
- hsa-miR-664a-5p
- hsa-miR-138-1-3p
- hsa-miR-302e
- hsa-miR-6822-3p
- hsa-miR-5195-5p
- hsa-miR-8057
- hsa-miR-217-5p
- hsa-miR-519d-3p
- hsa-miR-520c-3p
- hsa-miR-548ah-5p
- hsa-miR-106b-5p
- hsa-miR-520f-3p
- hsa-miR-6807-3p
- hsa-miR-3908
- hsa-miR-4524a-3p
- hsa-miR-125a-5p
- hsa-miR-520d-3p
- hsa-miR-328-5p
- hsa-miR-106a-5p
- hsa-miR-5194
- hsa-miR-3196
- hsa-miR-200b-3p
- hsa-miR-6504-5p
- hsa-miR-6515-3p
- hsa-miR-1236-3p
- hsa-miR-6738-5p
- hsa-miR-7160-5p
- hsa-miR-302c-3p
- hsa-miR-4308
- hsa-miR-3620-3p
- hsa-miR-6077
- hsa-miR-4794
- hsa-miR-6818-3p
- hsa-miR-3180
- hsa-miR-509-3-5p
- hsa-miR-660-3p
- hsa-miR-4292
- hsa-miR-4667-3p
- hsa-miR-6748-3p
- hsa-miR-615-3p
- hsa-miR-663a
- hsa-miR-302d-3p
- hsa-miR-5579-3p
- hsa-miR-4706
- hsa-miR-6083
- hsa-miR-429
- hsa-miR-1908-5p
- hsa-miR-4749-5p
- hsa-miR-1914-3p
- hsa-miR-3151-3p
- hsa-miR-4796-3p
- hsa-miR-520b-3p
- hsa-miR-149-5p
- hsa-miR-6795-5p
- hsa-miR-8084
- hsa-miR-423-5p
- hsa-miR-942-5p
- hsa-miR-372-3p
- hsa-miR-5695
- hsa-let-7b-5p
- hsa-miR-3184-5p
- hsa-miR-302b-3p

microRNA set: chloride channel complex (GO:0034707)
